Organism: Mus musculus
Source: RegNetwork

Targets (6):
Dpy30 Rbbp5 Rela Setd1a Wdr82 Zfp768

Regulator: Cxxc1 (CXXC finger protein 1)
